negative regulation of amyloid fibril formation
Homo sapiens, miEAA, miRPathDB GO Biological process mature

microRNAs (3):
- hsa-miR-1185-1-3p
- hsa-miR-1185-2-3p
- hsa-miR-199a-5p
